microRNA set: Gria2
Species: Rattus norvegicus
Database: miEAA, miRTarBase mature

microRNAs (1):
rno-miR-181a-5p
